abnormality of the carpal bones
Homo sapiens, Harmonizome dataset HPO Gene-Disease Associations

An abnormality affecting the carpal bones of the wrist (scaphoid, lunate, triquetral, pisiform, trapezium, trapezoid, capitate, hamate). (Human Phenotype Ontology, HP_0001191)

Link: http://compbio.charite.de/hpoweb/showterm?id=HP:0001191
Set type: phenotype
Association: gene-phenotype associations by mapping disease genes to disease phenotypes
Measurement: association by data aggregation

Genes (56):
MAFB GNPTAB SALL4 PAX3 PITX1 XYLT1 MMP2 NOTCH2 NOG SLCO5A1 HOXA13 RMRP IHH HOXD13 TRPV4 EBP CANT1 FLNA MATN3 WNT7A GDF5 BMPR1B SHOX ROR2 FGFR3
GPC3 DYM LRP4 POR FLNB RBM8A SMOC1 B3GALT6 SULF1 COL11A2 LMBR1 ATP7A COL2A1 CHSY1 PTH1R KIF22 RECQL4 NIN EVC FBLN1 FNBP4 EIF2AK3 COMP SLC35D1 FGFR2
TBX5 DDR2 PIGV ESCO2 CHST3 EVC2
